nitroglycerin
Homo sapiens, DSigDB

Evidence: approved drug, PubChem bioassay activity

Targets (4):
- GUCY1A1 (guanylate cyclase 1 soluble subunit alpha 1)
- GUCY1A2 (guanylate cyclase 1 soluble subunit alpha 2)
- GUCY1B1 (guanylate cyclase 1 soluble subunit beta 1)
- GUCY1B2 (guanylate cyclase 1 soluble subunit beta 2 (pseudogene))
